# Nkx2-1 (NK2 homeobox 1)

Organism: Mus musculus
Source: TFLink, small-scale evidence

Targets (11):
- Abca3 (ATP-binding cassette, sub-family A member 3): chromatin immunoprecipitation assay, inferred by curator [GTRD, TRRUST]; PMID 29087512, 27924024, 17890326
- Sftpb (surfactant associated protein B): inferred by curator [TRRUST]; PMID 25079229, 29087512, 19906647
- Shh (sonic hedgehog signaling molecule): inferred by curator [TRRUST]; PMID 23444355, 29087512
- Pax8 (paired box 8): inferred by curator [TRRUST]; PMID 20470391, 29087512
- Wnt7b (WNT family member 7B): inferred by curator [TRRUST]; PMID 11914369, 29087512
- Hcrtr2 (hypocretin (orexin) receptor 2): inferred by curator [TRRUST]; PMID 24011076, 29087512
- Sox17 (SRY (sex determining region Y)-box 17): inferred by curator [TRRUST]; PMID 29087512, 17347682
- Scgb1a1 (secretoglobin, family 1A, member 1): chromatin immunoprecipitation assay, inferred by curator [GTRD, TRRUST]; PMID 12161423, 29087512, 17347682, 27924024
- Foxj1 (forkhead box J1): inferred by curator [TRRUST]; PMID 29087512, 17347682
- Prdm13 (PR domain containing 13): inferred by curator [TRRUST]; PMID 29087512, 25546159
- Sftpc (surfactant associated protein C): inferred by curator [TRRUST]; PMID 11733512, 20553735, 17347682, 16613858, 9407049, 14645514 and 1 more
